Transcription factor: PRDM9 (PR/SET domain 9)
Species: Homo sapiens
Database: ChEA3 tissue library, circulatory
Content: genes co-expressed with the factor in samples of this tissue

Co-expressed genes (300):
RP11-214J9.1, RP11-631M21.7, EDDM3CP, ZNF460, TAS2R12P, RP11-117N2.2, RP11-801G16.2, CTB-20D2.1, CTD-2381F24.1, HMGN1P12, FP325331.1, KRT18P57, RCVRN, BIRC6, ERVFRD-1, PTPN4, AC002543.2, RP11-17E4.1, TAS2R63P, RP11-160A9.3, CTC-527H23.1, NIP7P3, RP11-5N19.3, ZNF124, AC066692.3,
TAS2R46, RP11-631M6.3, RP11-95I19.2, ATP5PBP1, CEP192, RP11-477E3.2, THADA, RP11-311B14.1, WDR7, TAS2R19, RP11-252A24.2, DST, RP11-169K17.2, CTD-2566J3.2, RP11-793H13.12, RANBP17, RP11-176H8.1, ZNF407, HAPSTR1, TVP23CP1, VPS13C, RP4-728D4.3, RBM15, CYCSP29, POLHP1,
TAS2R50, RPL39P26, RP11-124L9.1, UGT3A1, RP11-123C21.3, CCNJP2, SUMO2P14, RP11-277I20.2, ATP6V0E1P1, B3GALNT2, RP11-201O14.1, TIMM9P1, DUTP7, INVS, RP11-239C9.1, RP11-201O14.2, INSL6, RP11-673D15.8, SAMD11P1, MAPK6P3, ZNF451, ZNF264, CHP2, RP11-320P11.1, ERCC6L2,
VENTXP6, RP11-123N4.4, DNAH11, RP11-767L7.2, TBL1XR1, ATP6V1G1P6, AC121251.1, PTPN20, ZNF236, RP11-673D15.7, NEK4, TAS2R18P, SPTBN1, SMG1P5, RPL17P17, ANKRD30BL, RP1-224A6.8, RP11-445J14.1, PDZD9, RP11-52I18.1, RP11-406H23.5, SCGB2B2, BLACE, ANKRD36C, PSMD10P1,
RP11-475E11.2, RP11-420A21.1, NDUFA3P2, SLC60A2, FAM151B, UBR2, PRELID1P3, ATAD2B, TYRO3P, RNF169, SMG1P3, ANKRD36B, GPR52, RDH16, SLC25A39P1, KRT18P31, TAC4, RP11-180P8.5, KIAA2012, TAS2R31, JTBP1, TSEN2, MACF1, SETX, RP11-329J18.4,
RPL7AP65, VSTM2A, RP1-130L23.1, RIF1, AP3B2, SLC35F4, GS1-165B14.2, RP11-210K20.6, PTAR1, RP11-278C7.2, MDN1, PPP6R3, RP11-106E7.1, CTD-2522E6.4, AC012314.19, SMG1P1, MRPS6P2, CTD-2540L5.9, SETP5, PHB1P6, RLIM, AC011406.2, CTD-2062A1.2, PHB1P12, CBX3P3,
NDUFA8P1, RP11-1017G21.3, RP11-293A21.2, SNRPGP18, RP11-731D1.1, USP24, GPATCH2L, CLASP2, ZNF619, ZBTB8OSP1, RP11-1029M24.4, ZNF808, CTD-2553L13.7, RICTOR, VCPIP1, HMGB3P14, RP11-289A15.1, SCART1, RP11-274B21.1, USP9X, DMXL1, TAS2R43, RP11-646I6.3, CTD-2562G15.2, BANF1P1,
ZNF670-ZNF695, ADGB, AC069063.1, ARMC3, SMAD2, BCAS3, FAM181B, ZNF587B, TPH2, RP11-453N18.1, ZNF250, AC108059.4, RP5-1100E15.4, RP11-578F21.1, RGPD5, ANKRD36, SLCO1B7, BRWD1, HIGD1AP17, RP11-21M7.2, HNRNPMP1, ZNF160, RP11-479I16.2, ERVW-1, GJA6P,
CTA-331F8.1, SNRPCP4, RP3-522J7.5, ATR, PRR13P1, AIG1P1, RP11-235P11.1, TOGARAM1, RP5-1021I20.4, AC083875.2, MYO9A, RP11-274J7.3, AC130709.1, PPP1R1AP1, HMGB1P23, RP11-451H23.1, RP3-449O17.1, RP11-701H24.9, RP13-1056D16.2, NDUFB4P2, CNTN2, TMEM229B, IGFL4, MIB1, RP5-1115A15.2,
SETMAR, OSTCP8, ANGEL2, CEP97, RP11-451F14.1, SPG11, FRYL, PCCA, STX19, RP11-1023L17.2, USP33, CPLANE1, AACSP1, SHMT1P1, TULP4, PRDX2P3, TAS2R20, CYCSP38, ZNF586, ACOX1, LNPEP, RP11-272L13.4, MTND4P32, CTA-298G8.2, DGKH,
FTH1P24, TIGD1, RP11-592P9.3, RP4-809F4.1, RP11-797J4.1, UBE2CP1, KIAA0825, WDFY3, STMN4, HTR1DP1, DPRXP1, PUS7L, ATP1B1P1, TAOK1, RPL13P4, RAX2, OFD1P17, EXOC8, RBPMSLP, SHPRH, RPS20P15, MEGF11, MAGI2, PGBD2, RP11-208G20.3,
GALK2, IFNW1, NDUFA9P1, HERC1, RP11-1174L13.2, MTMR9, ZNF776, NXNL2, RP11-295B17.6, FBXL4, EFCAB13, RP11-99A14.1, TASOR, RBM22P4, KDM5A, SLC6A20, ZNF426, PPP1R26P1, TRAPPC3L, AC003989.3, RPS17P13, OR10A5, PDE6C, CFAP69, DYRK1A
